# kinase activator activity (GO:0019209)

Organism: Saccharomyces cerevisiae
Source: YeastEnrichr library GO Molecular Function 2018
Set type: genes annotated to a Gene Ontology molecular function

Genes (12):
- SSK1 (mitogen-activated protein kinase kinase kinase SSK1)
- LST8 (TOR complex subunit LST8)
- MOB2 (Mob2p)
- DPB11 (protein kinase activating protein DPB11)
- RPP1A (ribosomal protein P1 RPP1A)
- CKS1 (cyclin-dependent protein kinase regulatory subunit CKS1)
- RPP1B (ribosomal protein P1 RPP1B)
- RPP2B (ribosomal protein P2 RPP2B)
- ATG17 (protein kinase regulatory subunit ATG17)
- SLI15 (Sli15p)
- RPP2A (ribosomal protein P2 RPP2A)
- STD1 (Std1p)
